# cystoblast division

Organism: Drosophila melanogaster
Source: Gene Ontology annotations
Aspect: biological process
Evidence codes: IMP mutant phenotype; TAS traceable author statement

Any of the rounds of incomplete mitosis undergone by a cystoblast to form a cyst of interconnected cells.

Genes annotated directly (8):
- asp (abnormal spindle): involved in, IMP PMID:15242765
- bam (bag of marbles): involved in, IMP PMID:7555720
- bgcn (benign gonial cell neoplasm): involved in, TAS PMID:8970731
- chb (chromosome bows): involved in, IMP PMID:12538517
- Dhc64C (Dynein heavy chain 64C): involved in, IMP PMID:15292454
- enc (encore): involved in, IMP PMID:8565840
- hfp (half pint): involved in, IMP PMID:11879639
- hts (hu li tai shao): involved in, IMP PMID:15292454

Further genes annotated to more specific terms (14):
- Iml1 (Increased minichromosome loss 1)
- NHP2 (NHP2)
- otu (ovarian tumor)
- CSN7 (COP9 signalosome subunit 7)
- alien (alien)
- Myt1 (Myt1)
- Cdk1 (Cyclin-dependent kinase 1)
- Sxl (Sex lethal)
- Lis-1 (Lissencephaly-1)
- CSN1b (COP9 signalosome subunit 1b)
- CSN3 (COP9 signalosome subunit 3)
- mei-P26 (meiotic P26)
- CSN5 (COP9 signalosome subunit 5)
- mTor (mechanistic Target of rapamycin)

Identifier: GO:0007282
Synonyms: cystoblast cell division
Parent terms: is a asymmetric cell division; part of germ cell development
Child terms with annotated genes: germarium-derived cystoblast division (14)
